# isobutyryl-CoA dehydrogenase deficiency pathway

Organism: Rattus norvegicus
Source: Rat Genome Database Pathway Ontology annotations
Evidence codes: ISO sequence orthology

A condition resulting from impaired amino acid metabolism.

Genes annotated directly: ISO from SMPDB (30):
Abat, Acaa2, Acad8, Acadm, Acads, Acadsb, Acat1, Aldh2, Aldh6a1, Aox1, Auh, Bcat1, Bckdha, Bckdhb, Dbt, Dld, Echs1, Hibadh, Hibch, Hmgcl, Hmgcs2, Hsd17b10, Ivd, Mccc1, Mccc2,
Mcee, Mmut, Oxct1, Pcca, Pccb

Identifier: PW:0001875
Parent terms: is a inborn error of amino acid metabolism pathway
